Zic2 (zinc finger protein of the cerebellum 2)
Mus musculus, ChIP-Atlas target genes

Method: ChIP-seq peaks within 1 kb of the transcription start site, averaged over public experiments; at most 1,000 genes are listed

Genes ranked by mean peak score (1000):
Rnf166, Ctu2, Dynlt2a2, Dynlt2a3, Anapc10, Abce1, Cd38, Srrd, Hps4, Tcte3, Ermardl2, Nup153, Ermardl1, Psmb2, Slc35e1, Gpam, Gatad2a, Nup133, Ermard, Aasdh, Ubr4, Btbd9, Braf, Wdr59, Wdr45b,
Tubgcp6, Man1b1, Rrp1, Nup214, Rlf, Sphk2, Rpl18, Skic8, Prdm4, Ssu72, Zfpl1, Cdca5, Slc25a3, Znrf1, Esyt2, Gtpbp10, Rpl9, Lias, Noc4l, Ddx51, Pabpc1, Zdhhc3, Exosc7, Ddx49, Cope,
Ppil4, Fancd2, Emc3, Zfand2a, Tbl3, Tinf2, Mturn, Alg14, Mrpl49, Fau, Bdp1, Morf4l1, Asxl1, Adnp2, Ranbp2, Eprs1, Gtf2h3, Eif2b1, Smc6, Gen1, Saraf, Ube4a, Zfp593, Man2a2, Heca,
Ppp2ca, Gid4, Zfp868, Rpp14, Htd2, Zgrf1, Larp7, Pelp1, Clasp2, Zcrb1, Pphln1, Thoc1, Pskh1, Elp1, Abitram, Guf1, Atrn, BC031181, Wipi2, Mrpl4, Mterf1b, Pdpr, Phf7, Bap1, Mphosph8,
Ilrun, Tpt1, Mterf1a, Trabd, Grb2, Ormdl3, Prmt9, Vps37b, Letmd1, Dhx40, Pak1, Magohb, Oga, Adpgk, Usp36, Coq2, Timm44, Ufsp1, Mrpl2, Klc4, Med20, Gm20517, Bysl, Tmem39a, Rnf7,
Ssna1, Anapc2, Polr1f, Smndc1, Ywhae, Polr1has, Polr1h, Nek1, Snapc5, Apbb2, Slc25a16, Ncaph2, Lmf2, Elovl5, Arih1, Plaa, Arl2, Fbxw7, H1f2, Ndufa10, Rbm18, Mrrf, Zfp523, Xab2, Pet100,
Nsmce3, Fahd2a, Zswim7, Ttc19, Lama1, Faim, Homer1, Atp9b, Ppig, Rce1, Hnrnpdl, Srpra, Foxred1, Enoph1, Ap1g1, Eno1, Mettl25b, Isg20l2, Apc, Cdk11b, Rtcb, Brca2, Bloc1s5, Trp53inp2, Garre1,
Senp2, Atxn1l, U2af1, Rheb, Recql4, Lrrc14, Lekr1, Pfas, Ccdc124, Ndel1, Ncdn, AU040320, Ss18l2, Nsun6, Arl5b, Mrm3, Glod4, Ralgapa1, Pygo2, Ccdc30, Rps9, Tbc1d5, Ints9, Hmbox1, Trnt1,
Taf11, Chlsn, Zfp964, Pop4, Chrac1, Josd1, Purb, Yy1, Efcab14, Clcn3, Xpnpep3, St13, Rnf125, Slc25a36, Mbd3, Tpr, Odr4, Cwc25, Sde2, Pitx3, Garin5a, Emc10, Lmbr1, Rif1, Rrm1,
Enpp4, Galnt11, Mvk, Mmab, Donson, Usp32, Map1lc3a, Dvl1, Letm2, Cops8, Tcf25, Dhx32, Gtf2f1, Vps37a, Cnot7, H4c1, H3c1, Exoc6b, Parp6, Zranb1, Sart3, Trmt5, Slc38a6, Ahcyl1, Tex14,
Rad51c, Irgm1, Mapk14, Atad2b, Pex11g, Tmem183a, Terf2, Phf10, Csnk1g2, Hipk2, Pou2f1, Mllt10, Whr1, Dxo, Smad4, Arfgef1, Slc6a16, Iscu, Zbtb21, Cdadc1, Ptch2, Marchf7, Cabyr, Znfx1, Set,
Gphr, Ing3, Rbm47, Ubtf, Tsc22d2, Slc12a4, Prelid3a, Tle4, Serpini1, Sar1a, Pdcd10, Nkiras2, Ift172, Rmdn3, Dus4l, Cog5, Cep70, Itm2b, Tmem198, Chpf, Fdxacb1, Ddx20, Cfap68, Rrp1b, Med9,
Akirin1, Pnrc1, Tob1, Mreg, Ythdc2, Zc3h18, Taf4b, Pigg, Cul5, Yme1l1, Mastl, Sptlc1, Zc3h3, Sfxn2, Arl3, Zfp9, Ap2b1, Dus2, Ddx28, Dcaf11, Snapc1, Usp38, Hint3, Spag4, Tra2a,
Tsga10, Ptprz1, R3hdm2, Mllt1, Tmub2, Fads1, Haus5, Vamp3, Tysnd1, Tgfbrap1, AI597479, Ube2h, Rps29, Lrrn4, Mkx, Arhgap32, Aptx, Cdc14b, Rap2a, Zfp963, Hnrnpa2b1, Cbx3, G2e3, Pcif1, Plcxd1,
Fbxo5, Flywch1, Polb, Cdkn2aip, Sult4a1, Polg2, Atp2b1, Tbc1d9, Dnttip1, Emc7, Ptpra, Notch2, Lsm2, Lrrc8d, Mdn1, Trap1, Rnf44, Mios, Vezt, Fgd6, Gpcpd1, Atg5, Kif2c, Trmt2a, Ranbp1,
Pdrg1, Pinx1, Pik3r3, Klhl12, Azin1, Golm2, Cmtr1, Arl4d, Slco5a1, Caap1, Atp5f1d, Brd2, Ascc3, Gsx1, Mettl4, Dynll2, Kxd1, Ccnt1, H2-DMa, Mt1, Snx17, Eif2b4, Tmem63b, Mrpl14, B3gnt2,
Pdcd2, Pou5f1, Fam227b, Dtwd1, Nolc1, Gdpgp1, Cib1, Arap2, Spata24, Tead1, Mapkapk5, Pdzd8, Spata7, Mfn2, Ell2, Uba52, Tulp4, Zfyve27, Nubpl, Adgra2, Supv3l1, Siral2, Rpl23, Bcl2l13, Actr3b,
Tbrg4, Ctcf, Ubr5, Utp15, Ankra2, Pabir1, Pgap2, Tgfbr1, Elp5, Ctdnep1, Zbtb11, Nup42, Cuedc1, Ptpn11, Thada, Skp1, Chd1, Abcg2, Sptb, D3Ertd751e, Ppfia1, Nabp1, Prkag1, Exd2, Nup98,
Arhgap42, Kif5c, Sap30bp, Recql5, Ccdc60, Senp3, Nudt1, Acad9, Fbxo33, Rab11fip3, Pdxdc1, Mpv17l, Kif17, Plk2, Dnajc30, Bud23, Dapk3, Slc37a3, Med31, 4930563E22Rik, Mink1, Mcm5, Trim36, Scd1, 9530068E07Rik,
Mmp25, Nelfa, Wdr53, Fbxo45, Magoh, Hps5, Gtf2h1, Tmed7, Eif1a, Mfap3l, Sh3rf1, Colec12, Vdac3, Ptp4a1, Becn1, Guk1, Ptdss1, Mterf3, Coq10b, Sspn, Ppp2r5b, Dguok, Atxn3, Dlc1, Cmss1,
Fam220a, Sik1, Kif15, 1110059G10Rik, Rab4a, Frzb, Nup85, Mapre2, Ap1b1, Ufsp2, Cfap96, Ndufb6, Sbk1, Rnps1, Slc12a2, Ppp1r15a, Plekha4, Qtrt2, Ccdc191, Nufip1, Gpalpp1, Nefh, Ankrd11, Erlin2, Myl6,
Coa4, Cbr4, 1700066M21Rik, Nr1d2, Wsb2, Ndrg1, Coq8b, Opa3, Usp10, Pxdc1, Lrrc57, Haus2, Srsf11, Hsdl1, Dnaaf1, Clptm1l, Pacrgl, Srsf5, Jund, Adnp, Tvp23b, Pdlim3, Trp53bp1, Cacng2, Rfc1,
Ice2, Ocel1, Fn1, Shroom3, Oasl1, Ttll5, Erg28, Twf1, Mnt, Rab18, Nrip3, Ppm1a, Lonp1, Catsperd, Slc66a2, Ate1, Tmem170b, Bloc1s4, 2310033P09Rik, H2-Q9, H2-Q7, Trim25, Hoxc13, Secisbp2, Rtf2,
Brd10, Ddah2, Zfp438, Idi1, Zfp335, Usp37, Cnot9, Tmco4, Qpct, Appbp2, Hinfp, Gga1, Ncaph, Pdp2, Zswim6, Mpped2, Herpud2, Lmbrd1, B3gnt7, Cds1, Zfp959, Tmc7, Phlpp2, Hmgn1, Nr6a1,
Myo10, Gtf3c1, Katnip, Pacsin2, Sbk2, Mettl1, Eef1akmt3, Lrrc40, Zdhhc2, Tdrd3, Rnf20, Tor1aip2, Map2k1, Nudt19, Loxl3, Dok1, Habp4, Ptdss2, Sik2, Mmp15, Vps18, Gpsm2, App, Arid3c, Nbea,
2300009A05Rik, Zdhhc6, Vti1a, Gk5, Nphp3, Lrrn2, Rel, Psme3, Hmga1, Mapk8, Asap2, Unc50, Coa5, Gm2237, Ints13, Fgfr1op2, Strap, Zfp119b, Ccna2, Mapk4, Srd5a3, Naa16, Nsrp1, Pcbp2, Pef1,
Rfx1, Rere, Snn, Skic2, Nelfe, Tbck, Pde3a, Aimp1, Bcl7b, Actn1, Picalm, Nbr1, Brca1, Baz1b, Xbp1, Fstl1, Tanc1, Rpl34-ps1, Rpl34, Phf5a, Aco2, Abcf2, Snrpg, Sugt1, Otud6b,
Hdlbp, Usp2, Gm10406, Zfat, H3f3a, Zfp869, H2az2, Clstn2, Rbm42, Uba6, Suz12, Cd47, Gjc1, Usp20, BC005624, Scfd2, Tmem120b, Glra1, Mlf2, Otulin, Eif4a3, Cep112, Pom121, Ost4, H3f3b,
Hmga1b, Tmem175, Gak, Cenpw, Pja2, Nop9, Dhrs1, Prmt7, Chid1, Cct4, Mapre1, Abl2, Tmem131l, Zfp874b, Akt2, Wdr4, Cct2, Zscan10, Lsm12, Nedd1, Dnajc27, Prune1, Prkar1a, Gem, Slc22a23,
Shoc2, Bbip1, Ppp4r3a, Ogdh, BC048403, Rbm22, Mxd1, Taf7, Cse1l, Dnaja2, Klhdc8b, Ccdc71, Togaram1, Klhl28, Nfkbid, Pdia3, Catsper2, Dnttip2, Btg1, Sap18b, Sap18, Fam241b, Snrpc, Pak1ip1, Ppat,
Paics, Slc27a2, Cdc42, S1pr2, Rad23a, Scaf11, Ube2j1, Cycs, Inafm2, Hmgcr, Clcn4, B4galt3, Hif3a, Rpl21, Mmut, Cenpq, Herc6, Zfp119a, Chmp1b, Atrip, Clstn3, Atl2, Insig1, Rrbp1, Dennd1a,
Dctn4, Troap, Slc25a33, Napepld, E030030I06Rik, Fgfr2, Lrrc8a, Cmip, C1ql1, Tpp2, Stmn1, Ddx10, Mkrn2, Tor1aip1, Prkacb, Tmem219, Slc16a9, Actl6b, Ndufa6, Csnk1d, Zc3h13, Erc1, Zzef1, Cyb5d2, Serac1,
Gtf2h5, Slc9a3, Kmt2a, Cox18, Brms1, Nrbf2, Unk, Ccdc134, Triap1, Gatc, Mpc1, Birc2, Phc2, Cltc, Rab33b, Syne1, Cd63, Fbxo25, Asmt, Dhdds, Pmvk, Zfp62, Tmem62, Cep55, Mib2,
Gne, Zfp64, Tfg, Hspa4, Gpatch8, Rnf103, Cerkl, Uchl5, Ro60, Mrps15, Psph, Cct6a, Cdkl2, Lsm14b, Sema6a, Ssh1, Trmt1l, Swt1, Tmem218, Cox5a, Hdac1, Josd2, Tfpt, Prpf31, Tmem250,
Rbks, Epb41l2, Babam2, Ncbp2, Ncbp2as2, Rpusd2, Septin2, Aktip, Tprn, Mmd, Prkrip1, Zfp36, Efemp1, Pgrmc2, Cd164, Cops3, Wdr20, T2, Ralb, Ubfd1, Ears2, Klhl7, Cpsf4l, Dgcr6, Ube2v2,
Spsb3, Nubp2, Pdpk1, Ranbp6, Ccnl1, Slc30a9, Srsf6, Ing4, BC003965, Msi2, Nfx1, Pdp1, Ubap2, Rnf139, Smpd4, Atg7, Ppm1d, Mafg, Slc17a5, Casc3, Nipa2, Stxbp3, Ncoa1, Gtf2a2, Prickle1,
Pwp1, Errfi1, Abi2, Stx11, Akap1, Nop53, Galk1, Cnot2, Pierce2, Ccpg1, Ca14, Phyhipl, Tbl1xr1, Col13a1, Ap5s1, Nras, Yju2b, C2cd2, Nphp4, Kcnab2, Scrt2, Krtap10-31, Arih2, Mtch2, Mrps17,
Rnf8, Mthfd2l, Unc13a, Etv6, Ifrd1, Abt1, Stk32a, Osbpl8, Zfp622, Ipo11, Rpl13, Ppp1ccb, Ppp1cc, Mul1, Nherf1, Top3b, Coq7, Coil, Zhx1, H2bc11, H2ac11, Faf1, Clk4, BC049762, Crocc,
Ddx27, Vma12, Poldip2, Pkm, Zfp787, Utp18, Mbtd1, Atp6v0c, Coq9, Ciapin1, Trmt61a, Rmi1, Hnrnpk, Lactb2, Mamstr, Hnrnpa3, Tbc1d10b, Mylpf, Tmem147, Tmem42, Adipor2, Taf13, Gan, Rnf113a2, Plekhh1,
Dsn1, Krtap10-34, Naa40, Kcnq3, Ift57, Eif4e, Camkk1, Mecr, Slc35d1, Cbll1, Ube2b, Tagln3, Btbd6, Nacc1, Rybp, Zfp367, Med21, Ptpdc1, Pnpla8, Rab5a, Stxbp5l, Gna13, Arf6, Prkab2, Isca1
